# PMC6421631-LSA-2018-00207 TableS2.xlsx-GMP Vs CLP up-CXCL13

Organism: Homo sapiens
Source: Enrichr library Rummagene signatures
Set type: gene sets mined from supplementary tables of open-access papers
Resource: https://rummagene.com/

Labelled up (173):
ABHD4, ACP2, ACSF3, ACYP1, AGL, ANAPC1, ANAPC13, ANGPTL4, AP3S1, APOBEC1, APOOL, ASRGL1, ATCAY, ATE1, ATP5F1A, ATP5PB, BIRC2, BSCL2, BSG, CALHM2, CAMK4, CAPG, CAPN10, CAPZA1, CD109,
CD38, CD48, CDKN1B, CHFR, CLDND1, CLPB, CLPP, COX5A, CPT1A, CTNNA1, CUTA, CYB5A, DCAF15, DCTN2, DEK, DHX57, DNAJC15, DOCK8, DUSP10, DYNLRB1, EBPL, EGLN3, EHD4, EIF4E3, FAH,
FANCG, FERMT3, FMNL1, FNTA, G3BP2, GALE, GEMIN2, GJA1, GLOD4, GLRX, GLTP, GMPR, GPSM3, GRHPR, GRN, GTPBP2, HAUS1, HDLBP, HERPUD1, HNRNPUL1, HRAS, IDH2, IFT27, IGSF9, IL15,
IL2RB, ILK, IMPA1, INSL6, IPO9, IQGAP3, ITGB1BP1, KCTD1, KLHL27, KLHL7, LAMTOR3, LCLAT1, LMNB1, MAD1L1, MBNL3, MFSD6, MPDU1, MRPL10, MRPL14, MRPL46, MRPL50, MTMR14, MTMR4, MXI1, MYL10,
NDUFA8, NDUFS2, NEK7, NFIA, NIBAN2, NT5C, NUP88, OSGIN2, OSTF1, PANX1, PARP9, PFKL, PHGDH, PHKB, PIGR, PLEC, PLEKHA2, PPIB, PPP1R3C, PRDM5, PRPS1, PTPN1, RAB22A, RABGAP1L, RAD21,
RBM10, RBM7, RCSD1, RECQL, RMND1, RNASEL, RNF14, RNF5, RNGTT, RYK, SAAL1, SAT1, SCAF11, SERPINB9, SERPINE2, SERPINI1, SLAIN1, SLC4A8, SMARCAL1, SPAG5, SSBP4, STARD3NL, STAT4, TANC1, TDP2,
TLCD2, TMCC2, TMCO6, TMEM129, TMEM134, TMEM216, TMEM9B, TNFSF11, TOR3A, TRPV2, TSPAN13, TTC7B, TUBB4B, TXNRD2, UBAC1, USF1, USP39, VRK2, WIPF1, XTBD1, YIPF3, YIPF4, ZDHHC12

Study: PMC6421631
